Organism: Homo sapiens
Source: DSigDB
Evidence: PubChem bioassay activity

Targets (22):
- BAZ2B (bromodomain adjacent to zinc finger domain 2B): Potency 10.0 uM
- CACNA1B (calcium voltage-gated channel subunit alpha1 B)
- CASP6 (caspase 6)
- DRD1 (dopamine receptor D1)
- EHMT2 (euchromatic histone lysine methyltransferase 2): Potency 7.9433 uM
- ESR1 (estrogen receptor 1)
- ESR2 (estrogen receptor 2)
- GSTO1 (glutathione S-transferase omega 1)
- MBD2 (methyl-CpG binding domain protein 2)
- NLRP1 (NLR family pyrin domain containing 1)
- PLA2G7 (phospholipase A2 group VII)
- POLB (DNA polymerase beta): Potency 8.9125 uM
- POLK (DNA polymerase kappa): Potency 89.1251 uM
- PRMT1 (protein arginine methyltransferase 1)
- PSIP1 (PC4 and SRSF1 interacting protein 1)
- SAE1 (SUMO1 activating enzyme subunit 1)
- TDP1 (tyrosyl-DNA phosphodiesterase 1): Potency 16.3601 uM
- TRA (T cell receptor alpha locus)
- UBA2 (ubiquitin like modifier activating enzyme 2)
- UBE2I (ubiquitin conjugating enzyme E2 I)
- UHRF1 (ubiquitin like with PHD and ring finger domains 1)
- VCP (valosin containing protein)

Compound: DEMECLOCYCLINE HYDROCHLORIDE
